Organism: Canis lupus familiaris
Source: Gene Ontology annotations
Aspect: biological process
Evidence codes: IBA biological aspect of ancestor; IEA electronic annotation; ISS sequence or structural similarity

Genes annotated directly (4):
- ARHGAP35 (Rho GTPase activating protein 35): involved in, ISS; IEA
- KCTD17 (potassium channel tetramerization domain containing 17): involved in, IBA; IEA
- TAPT1 (transmembrane anterior posterior transformation 1): involved in, IBA; IEA
- PPP1R35 (protein phosphatase 1 regulatory subunit 35): involved in, IBA; IEA

Genes annotated directly: involved in, IEA (12):
RAB11FIP3, SAXO1, GSK3B, CCDC88A, IFT20, IFT88, TMEM216, KCTD10, MNS1, CCP110, CROCC, ENTR1

Further genes annotated to more specific terms (5):
CEP135, HAP1, SEPTIN7, WRAP73, ZMYND10

GO term: positive regulation of cilium assembly
Any process that activates or increases the frequency, rate or extent of the formation of a cilium.
Identifier: GO:0045724
Synonyms: up regulation of cilium assembly; up-regulation of cilium assembly; upregulation of cilium assembly
Parent terms: is a positive regulation of plasma membrane bounded cell projection assembly; is a regulation of cilium assembly; is a positive regulation of organelle assembly
Regulates: positively regulates cilium assembly
Child terms with annotated genes: positive regulation of non-motile cilium assembly (4); positive regulation of motile cilium assembly (1)
